# regulation of monoatomic cation transmembrane transport

Organism: Xenopus laevis
Source: Gene Ontology annotations
Aspect: biological process
Evidence codes: IEA electronic annotation

Any process that modulates the frequency, rate or extent of cation transmembrane transport.

Genes annotated directly (1):
- wnk3.S (WNK lysine deficient protein kinase 3 S homeolog): acts upstream of or within, IEA

Further genes annotated to more specific terms (15):
- aplnr.L (apelin receptor L homeolog)
- aplnr.S (apelin receptor S homeolog)
- atpsckmt.S (ATP synthase c subunit lysine N-methyltransferase S homeolog)
- fgf13.L (fibroblast growth factor 13 L homeolog)
- fkbp1a.L (FKBP prolyl isomerase 1A L homeolog)
- fkbp1b.S (FKBP prolyl isomerase 1B S homeolog)
- fmr1.L (fragile X messenger ribonucleoprotein 1 L homeolog)
- fmr1.S (fragile X messenger ribonucleoprotein 1 S homeolog)
- kcnab2.L (potassium channel, voltage gated subfamily A regulatory beta subunit 2 L homeolog)
- kcnk16.L (potassium channel, two pore domain subfamily K, member 16 L homeolog)
- kcns1.L (potassium voltage-gated channel, modifier subfamily S, member 1 L homeolog)
- tesc.L (tescalcin L homeolog)
- tmem38a.L (transmembrane protein 38A L homeolog)
- tmem38b.L (transmembrane protein 38B L homeolog)
- tmem38b.S (transmembrane protein 38B S homeolog)

Identifier: GO:1904062
Parent terms: is a regulation of monoatomic ion transmembrane transport
Regulates: regulates monoatomic cation transmembrane transport
Child terms with annotated genes: regulation of potassium ion transmembrane transport (2); regulation of sodium ion transmembrane transport (2); regulation of calcium ion transmembrane transport (10); negative regulation of cation transmembrane transport (3); positive regulation of cation transmembrane transport (5)
